Organism: Homo sapiens
Source: Enrichr library DSigDB
Set type: genes related to a drug: targets, kinase assay hits, perturbation signatures and literature links
Resource: http://tanlab.ucdenver.edu/DSigDB/DSigDBv1.0/

Genes (13):
- HTR2A (5-hydroxytryptamine receptor 2A)
- DRD2 (dopamine receptor D2)
- HTR1E (5-hydroxytryptamine receptor 1E)
- HTR1A (5-hydroxytryptamine receptor 1A)
- HTR1B (5-hydroxytryptamine receptor 1B)
- HTR1F (5-hydroxytryptamine receptor 1F)
- NR2F2 (nuclear receptor subfamily 2 group F member 2)
- HTR1D (5-hydroxytryptamine receptor 1D)
- ESR1 (estrogen receptor 1)
- NR3C1 (nuclear receptor subfamily 3 group C member 1)
- TDP1 (tyrosyl-DNA phosphodiesterase 1)
- AR (androgen receptor)
- HTR2C (5-hydroxytryptamine receptor 2C)

Gene set: SERTINDOLE TTD 00010935
